GO term: molybdopterin molybdotransferase activity
Species: Rattus norvegicus
Database: Gene Ontology annotations
Description: Catalysis of the reaction adenylyl-molybdopterin + molybdate = molybdenum cofactor + AMP.
Identifier: GO:0061599
Parent terms: is a transferase activity
Aspect: molecular function
Evidence codes: IBA biological aspect of ancestor; IDA direct assay; IEA electronic annotation; ISO sequence orthology

Genes annotated directly (1):
- Gphn (gephyrin): enables, IDA PMID:23163752; IEA; IBA; ISO
